Organism: Mus musculus
Source: miEAA, miRTarBase mature

microRNAs (17):
mmu-miR-10a-5p, mmu-miR-10b-5p, mmu-miR-1195, mmu-miR-15a-5p, mmu-miR-190a-5p, mmu-miR-24-3p, mmu-miR-298-5p, mmu-miR-3082-5p, mmu-miR-3089-5p, mmu-miR-339-5p, mmu-miR-665-3p, mmu-miR-706, mmu-miR-709, mmu-miR-758-3p, mmu-miR-759, mmu-miR-804, mmu-miR-876-5p

microRNA set: Cbfa2t2
